# Neoplastic Syndromes, Hereditary

Organism: Homo sapiens
Source: Enrichr library DisGeNET
Set type: genes associated with a disease
Resource: https://www.disgenet.org

Genes (76):
SDHC, POLE, APC, POLD1, BRAF, FH, SDHA, RAD51L3-RFFL, NF1, ST8, MSH6, MRC1, STK11, TSC1, FANCC, PIK3CG, CDKN2A, CDC73, XRCC2, SDHAF2, CILK1, CDK15, CDK16, CTNNA1, MET,
TMEM127, PRKACG, BMPR1A, MAX, RET, ATM, C11orf65, TH2LCRR, SMAD4, TSC2, FLCN, SDHB, CDK4, BRCA1, ABRAXAS1, HOXB13, MRE11, BAP1, PLAU, BARD1, BRIP1, DICER1, SERPINE1, MLH1, CDH1,
PIK3CB, PIK3CA, PTCH1, RB1, TP53, MSH2, MAP3K14, MUTYH, KRAS, BRCA2, SDHD, TLK1, PMS2, PIK3CD, PALB2, SMARCA4, PBK, CHEK2, VHL, PTEN, RAD51C, MEN1, NBN, RAD50, RAD51D,
BLM
